FOSL2 (FOS like 2, AP-1 transcription factor subunit)
Homo sapiens, ChEA3 tissue library, breast

Content: genes co-expressed with the factor in samples of this tissue

Co-expressed genes (300):
THBD, RAB11FIP5, ETS2, MAP4, MYH9, ABL1, CH507-42P11.8, SRF, SKI, MMP14, SPSB1, TGFBR2, MINK1, SH3PXD2B, ITPRIP, TNFRSF1A, PTPRM, ZFP36L1, PHC2, EHD2, PLEKHM2, CAVIN1, ECE1, EPAS1, KLF13,
MGAT1, SLC12A4, PDGFRB, ITPKC, CD93, PXDC1, EVC, MEF2D, EMP1, COL4A2, H6PD, RPS6KA2, ANGPTL2, TSHZ3, DUSP1, WASF2, ZBTB47, IP6K1, MCAM, NDEL1, HSPG2, SOCS3, LAMB1, DENND2B, CEBPD,
ZYX, FAM20C, KLHL29, LRP1, PALM2AKAP2, KLF4, KLF6, DAB2IP, IL4R, PLEKHO2, C1R, CRIM1, SNX33, KLF10, ADGRA2, NID1, KLHL21, TNIP1, GEM, FNDC4, PARVA, ARAP3, TIMP2, ADAMTS2, DENND5A,
C11orf96, IFFO2, PCDHGB7, COL6A1, ACTN1, ARHGEF40, ZBTB4, RAPGEF1, COL6A2, AMOTL2, CTIF, C1RL, TLN1, LATS2, TMEM43, OSMR, LRP10, SELENON, TICAM1, WDTC1, CIC, CEBPB, KCTD12, ALS2CL, LTBP2,
KDM6B, PI4K2A, ADCY3, SPTBN1, TIMP3, TRIM29, CYTH3, CRISPLD2, GAS1, CSF1, PPP1R18, TTC7A, ADD1, IFNGR1, SBNO2, PXN, DYSF, SRPX, MIDN, COL18A1, FLNA, WDR81, AFF1, EGR1, MMP19,
COL5A3, SYNPO, SH3PXD2A, PDK4, HYAL2, MYO1E, MMP2, NAV2, TRIO, MAP4K4, EMILIN1, PLXNA1, MYC, SPARCL1, MARVELD1, ARHGAP23, CYGB, MAPKBP1, HEG1, FURIN, VAT1, COL8A2, PLEKHM1, MSN, ACVRL1,
PINK1, PALLD, RASIP1, ELK3, GAS6, NBL1, TRIM8, ADGRL4, AP2A2, LRP5, LDLR, ZFP36L2, PTPRE, ZFP36, FILIP1L, NFIL3, RBFOX2, SERPING1, ADAMTSL4, PPP1R15A, LMOD1, PLVAP, PLPP1, TNFRSF10B, KANK2,
IRS2, KDR, ZCCHC24, SIRPA, ITPR3, DEPP1, DST, SGK1, SIK1, FAM171A1, C1QTNF1, GNA11, RUSC2, KIAA1217, YBX3, AFAP1L1, UNC5B, SUN2, SCAP, TPM4, PHLDB1, EHBP1L1, NFKB1, EOGT, DLL4,
NIBAN2, MCL1, PER1, SRPX2, RIN2, STAT3, SPON1, RTN4, COL4A1, HIC1, ANTXR1, CDH5, CSNK1E, AP5B1, DCHS1, MAP7D1, MPZL1, MAFB, RASD1, BCL6B, MRC2, ATP2B4, THBS2, FSTL3, ACTN4,
TNS1, SH3GLB1, SORBS3, CALD1, PHLDB2, FYCO1, MVP, KLF9, FOXO1, LRRC8A, CHST3, COL15A1, NCOR2, SLIT3, COL16A1, CTSZ, CHPF2, ZNF395, GNAI2, MYADM, MICAL2, SUSD6, CD248, MXRA7, ADAMTS5,
KCTD10, FKBP9, ATG9A, TRAK1, ARHGEF15, EPHA2, RERE, IL1R1, SOX7, SPTAN1, ERRFI1, CDC42EP1, DCN, LAMB2, BCL2L2, RELA, TBC1D2B, CCDC80, BMP1, PDGFRA, NFE2L1, SMG6, VWF, ZDHHC1, PIP5K1C,
AC255361.1, PLEKHG1, ENG, IGFBP4, RP11-958N24.1, SCN4B, TGFB1I1, NDST1, CD276, MEDAG, RGL1, CTD-2135J3.4, PPTC7, JUN, AL513122.2, PPM1F, LLGL1, ARHGAP31, FADS3, MAMDC2, C1S, MAOA, RUNX1, IFI16, TFE3
